# Childhood Leukemia

Organism: Homo sapiens
Source: DisGeNET, all sources
Class: Neoplastic Process

Score 0.1 to 0.3 (101):
ABL1, AKT1, ARR3, BCL2, BCR, BMI1, CASP3, CASR, RUNX1, RUNX1T1, CBFB, CD6, CD19, CD33, CD34, CD38, CD44, CDKN1B, CDKN2A, CDKN2B, CEBPA, CCR7, CSF2, CSF3, CSF3R,
CTNNB1, CXADR, NQO1, DNMT1, ATN1, EPO, ERG, ETV6, MECOM, EZH2, FLT3, GATA1, GEM, HOXA@, HOXA9, IL2, JAK2, KIR3DL1, KIT, LMO2, MCL1, MDM2, MEIS1, MEN1, KMT2A,
MLLT1, MME, MPO, MTHFR, MTTP, MYC, MYH11, NCAM1, NOTCH1, NPM1, NRAS, NUP98, PBX1, ABCB1, PIK3CA, PIK3CB, PIM1, PIK3CD, PIK3CG, PML, PRKAR1A, PTEN, PTPN11, RARA, SPG7,
STAT3, STAT5A, STAT5B, TAL1, TRBV20OR9-2, TNF, TP53, VEGFA, WT1, CXCR4, MLLT10, TCL1A, MBD2, TCL1B, NR1I3, TRIM13, IKZF1, PRMT5, TBC1D9, BRD4, ASRGL1, DOT1L, TMEM132D, CXADRP1, ALL1,
COMMD3-BMI1

Score below 0.1, mostly text-mined (1639):
CD40LG, CYP1A1, ETS1, IL3, IL15, ABCC1, PAX5, RAF1, TCF3, LONP1, CEBPZ, CALM1, CALM2, CALM3, CDKN1A, CREBBP, EIF4E, FANCB, GATA2, HLA-A, IFNA1, IFNA13, IFNG, IL6, KRAS,
MYB, MAPK8, CXCL12, PICALM, PROM1, CCNA1, SNAP91, SETD2, ERVW-1, MIR155, PARP1, OPN1SW, CD22, DNMT3A, ELANE, MTOR, HOXA10, IRF8, IDH1, IDH2, IL1B, MDM4, MLLT3, PBX3, MAPK1,
SPI1, TOP1, NUP214, TNFSF10, KDM1A, PRAME, CD274, ATM, CCND1, BRAF, BTK, CBFA2T3, MS4A1, CD80, CDK6, DHFR, DNMT3B, EVPL, FLT1, FN1, FUT4, GFI1, GSTM1, GSTP1, GSTT1,
HFE, HIF1A, HLA-C, HSP90AA1, IGH, IL7, KDR, LEP, MLH1, MSH3, SOAT1, TGFB1, TPMT, KAT6A, HDAC9, KLRK1, KRT20, SALL4, PRDM16, DNER, MIR150, MIR21, KLRC4-KLRK1, ERVK-20, ABL2,
ABO, ANPEP, XIAP, RUNX2, CD27, CD47, CCR5, CRK, MAPK14, ESR1, HLA-B, IL2RA, ITGAM, JAK3, AFDN, MPL, MSH2, NFE2L2, PTPA, MAP2K7, PRTN3, RAG2, SLC9A1, XRCC1, DEK,
AIMP2, GRAP2, NCOA2, CIB1, AHSA1, IL24, PSIP1, RNF19A, POLDIP2, LEF1, TET2, SLC12A9, FTO, TET1, PHF6, SLCO6A1, GSTK1, ASPG, MIR126, MIR17HG, PIM3, ALDH1A1, FAS, BAX, BRCA2,
CALR, CDK2, CRYZ, DOK1, FHIT, FLI1, FLT3LG, GSK3B, MNX1, HLF, HMGB1, HMOX1, TLX1, HTC2, IL2RG, IL7R, IL10, ILK, IRF1, IRF4, ITGB2, STMN1, LGALS3, CD99, MLF1,
GNE, NME1, ROR1, PECAM1, POU5F1, PPARG, MAPK3, MAP2K1, PTPRC, RAC1, OPN1LW, RNASE3, ATXN1, SCT, SET, AURKA, ADAM17, TAT, TOP2A, INPP4B, ARHGEF1, ABCG2, TRIB1, IGF2BP1, WDR5,
ZHX2, SIRT1, LETMD1, HPGDS, MACROD1, TLX3, WWOX, RTEL1, BCL11A, QRSL1, PAG1, PCBP4, PRAM1, GLIS2, TRIM5, ASXL1, MIR223, MIR29B1, MIR29B2, MIR196B, POU5F1P3, POU5F1P4, HOTAIR, AHR, ALB,
ALK, APEX1, FASLG, RERE, ATR, AXL, BCL2A1, BCL6, BMP4, BRCA1, BSG, CAV1, RUNX3, CBL, CD14, CD28, CDA, CDKN2C, CES1, CFL1, CHEK1, COL11A2, CRKL, CSF1R, CYBB,
CYP2B6, DCC, DCK, GADD45A, E2F1, EBF1, EGR1, EP300, EPHB2, EPOR, EPS15, EWSR1, PTK2B, FGFR1, FOXO3, FLII, FLT4, FPGS, FUT1, GABPA, GATA3, KAT2A, GLB1, GPT, NR3C1,
HDAC1, HLA-G, HOXA5, HOXB@, HOXB3, HOXB4, HP, HES1, HSF1, ICAM1, IFI27, IGF1, IL3RA, IL4, IL18, KRT7, LYZ, SMAD4, MEF2C, MMP2, MMP9, CD200, MUC1, NBN, PCNA,
PDGFRA, PLK1, EIF2AK2, PSMD9, PTPN2, PTPN6, RAG1, RARG, RELA, ROCK1, ROS1, S100A8, CCL2, SRSF2, SLC22A1, SMARCA1, SMARCA4, SYK, SYT1, TCF4, TCF7, TERT, THBS1, THPO, TP73,
TYMS, TYR, UBE2I, KDM6A, ZAP70, ZBTB16, MAFK, NR4A3, KMT2D, CDR3, ELL, NR0B2, TNFSF13, IL18R1, SOCS3, ASH2L, PDCD5, ATG5, EEF1E1, KMT2B, ABI1, SH2B3, EBI3, ZNF197, MERTK,
ZNRD2, MRPL28, DCTN6, SEPTIN9, SUB1, RALBP1, PIM2, DICER1, SF3B1, ZNF521, AFF4, TRIB2, NXT1, TMED7, SBDS, WT1-AS, ATRAID, DDX41, DCDC2, SCLY, GDE1, TLR9, AHI1, LAMTOR1, FBXW7,
HEMGN, CIAPIN1, ERVK-6, CRLF2, GORASP1, MARCKSL1, WNK1, WLS, COL18A1, FIP1L1, ARHGAP24, TCHP, DPY30, TSLP, TPPP2, MSI2, OSCP1, PDIK1L, ZNF384, TICAM2, LINC01194, MIR16-1, MIR22, CDKN2B-AS1, TMED7-TICAM2,
H3P12, ERVK-18, ERVK-32, H3P9, H3P23, H3P10, ACP3, ACTB, AKR1B1, ALOX5, ANXA2, APP, APRT, KLK3, ASIP, ASNS, ASPA, B2M, BCL2L1, BTG1, BUB1, C3, CASP2, CASP9, CD1D,
CD3G, CD5, CD8A, CD8B, CD9, CD40, CD70, CDK1, CDC42, CDH1, CDK4, CDK9, CDKN1C, CDKN2D, CDX2, CEBPB, CCR6, COX8A, CREB1, CSF1, CCN2, CTNNA1, CYP1B1, DNASE1, DNTT,
DUSP1, EGFR, EGR3, ENG, SLC29A1, EPHA3, ERCC2, F2R, F9, FANCD2, FCGR3A, FCGR3B, FCGRT, FDXR, FGF2, FGF4, FOXM1, FUS, G6PD, GH1, GPX3, GRB2, GSN, GZMB, H2AX,
HDAC2, HDC, HGF, HLA-DPB1, HMBS, HMMR, HOXA1, HPRT1, AGFG2, HSPA5, HSPB1, HSPB2, HTN3, ID1, IFNAR1, IGFBP7, RBPJ, IL1A, IL6ST, CXCL8, IL11, TNFRSF9, CXCL10, ISG20, ITGAL,
ITGB3, JAK1, KCNH2, KIR2DS1, KIR3DL2, RPSA, LCK, LDLR, LEPR, LIF, LIFR, LIG4, LYL1, SMAD2, MECP2, MEF2D, MEIS2, MFAP1, MRC1, MTR, MTRR, MYCN, MYOD1, NFKB1, NGF,
NOTCH3, NTRK1, PAFAH1B1, PDGFB, PDGFRB, PF4, PHB1, PIN1, PIP4K2A, PKM, PLAGL2, PLAT, PSMB6, PTGS2, PTK7, PTPN4, PTPRO, PVT1, RAC2, RAD51, RANGAP1, RAP1GAP, KDM5A, REG1A, REN,
RNF6, S100A4, S100A9, S100B, CCL3, SELE, SNAP25, SON, SOX4, SPIB, SPP1, SRC, SRPK1, SRPK2, STAT1, CNTN2, HNF1A, TEAD1, TEK, TGFBI, THY1, TIMP2, TLR4, TWIST1, UGCG,
VAV1, VCAM1, VDR, XRCC3, YY1, ZFP36, PRDM2, ST8SIA4, TFPI2, TAF15, CHAF1B, H4C9, GFI1B, H4C1, H4C4, H4C6, H4C12, H4C11, H4C3, H4C8, H4C2, H4C5, H4C13, H4C14, CNTNAP1,
AKR1C3, SOCS1, BECN1, ABCC3, RIPK1, TNFSF9, TNFRSF10B, NRP1, DLEU2, NR1I2, BCL10, HSPB3, GPRC5A, AURKB, XPR1, KLF4, ADIPOQ, RECQL4, NCR1, NCOR1, ESPL1, HERPUD1, ZEB2, TELO2, MVP,
LRPPRC, NAMPT, OLIG2, PRG4, GPHN, ABCC4, DLEU1, ARL6IP5, EBP, KDM5B, ZNF268, CHEK2, PLA2R1, NT5C2, KDM4C, SEPTIN6, SH3BP4, SAMHD1, SETBP1, GNL3, IGHV1-12, DLL1, TRBC1, HIPK2, TRPM5,
A1CF, FOXP3, ETV7, SIRT6, IL23A, KDM3B, DDX4, NSD3, NUDT15, ENOSF1, EXOSC5, POGLUT1, ACKR3, AICDA, MRTFA, CIP2A, KMT2C, BACH2, DCLRE1C, ATG3, SLC52A2, BAALC, ROPN1L, ARID5B, HAVCR2,
H4C16, EMB, PWAR1, CLEC12A, GPR180, JMJD1C, ASPM, LIN28B, MIR125A, MIR143, MIR15A, MIR183, MIR221, MIR34A, MIR34B, H4C15, BCRP3, MIR638, RGPD2, DUX4, H3P13, NAT2, ABR, ACHE, ACP1,
ACTG1, ACVRL1, ADA, ADAM10, ADCY7, ADCYAP1, ADD1, PARP4, ADRA1A, ADRA2B, AIC, ALOX15, ALPI, ALPP, ANG, ANGPT2, ANK1, ANXA7, AOX1, APAF1, APCS, APOBEC1, AQP8, AR, BMAL1,
ATF4, ATIC, ATP7A, BAG1, BAK1, BCL2L2, BCL3, TNFRSF17, BDNF, PRDM1, BMP2, BPHL, ZFP36L2, BRS3, BST2, C1QC, C4BPA, VPS51, FMNL1, CA2, DDR1, SLC25A20, CALCA, CAMK4, CAMLG,
CAMP, CAPS, CASP5, CASP7, CASP8, CBS, CCNA2, CCNB1, CCND2, CCNG2, CD1A, CD2, CD247, MS4A3, TNFRSF8, CD36, CD37, CD48, CD58, CD59, CD68, CD79A, CD79B, CDC34, CDK5,
CDK8, CDR1, CDX4, CEBPE, CFTR, CHD1, AKR1C4, CHGB, CHI3L1, CHRNA4, CKB, LTB4R, CNTF, CR1, CR2, CRP, CSE1L, CSF2RB, CSHL1, CSNK2A1, CSNK2A2, CSPG4, CTBP2, CTF1, CTLA4,
CTNND1, CTSB, CTSG, CTSL, CUX1, CYP2D6, CYP2E1, CYP3A5, DACH1, DAG1, DGKA, DAPK1, ACE, DECR1, DEFB1, DES, DHODH, DLD, DMBT1, DNA2, DPP4, DPYD, TSC22D3, EDNRA, EDNRB,
PHC1, EFNB1, EFNB2, EGF, EIF4EBP1, EMD, MARK2, ENO2, EPAS1, EPHA1, ERBB3, ERCC5, ERN1, ETS2, EXT1, EZH1, F3, F8, FABP4, FANCF, FAT1, FCER2, FCGR2A, FCGR2B, FEN1,
FES, FGF1, FGFR3, FGFR2, FH, FOXO1, FLNC, FMOD, FOLH1, FOS, FPR1, FXN, FRA6F, FRA7G, NR5A2, NR5A1, GAST, FUT3, XRCC6, GAS6, GATA4, GATA6, B4GALT1, GJA1, GLI1,
GLI2, GLS, GNB1, GNB2, GPI, GPR42, GRB10, GRIA3, GRM3, GSTA1, MSH6, GTF2H1, GYPA, GYPB, GYPE, H2AZ1, HCL2, HIP1, HK1, HK2, HLA-DQB1, HMGB2, HMGB3, HMGCR, NR4A1,
SLC29A2, HNRNPA1, HOXA3, HOXA4, HOXA6, HOXA7, HOXA11, HOXA13, HOXB1, HOXB2, HOXB5, HOXB6, HOXB7, HOXB8, HOXB9, HOXC10, HOXD@, HOXD13, HRAS, PRMT1, HSD11B2, HSPA4, HSPA9, TNC, IAPP,
MRPL58, IFIT3, IFNB1, IGF1R, IGF2, IGFBP2, IGFBP4, IGL, IL1R1, IL1RN, IL5, IL9, IL15RA, IL17A, INPP5D, IRAK1, ITGA6, ITGA2B, EIF6, JARID2, JUN, CD82, KCNH1, KIR2DL1, KIR2DS4,
KIR2DS5, LAG3, LAMB3, LCN2, LDHA, LGALS1, LIMS1, LLGL1, LMNA, LMO1, LOX, LRP1, LRP6, LTA, LTB, LTF, LTK, LY9, LYN, EPCAM, SMAD5, SMAD7, MAGEA1, MATK, MBL2,
MBP, MCM3, MCM7, MDK, ME2, RAB8A, MET, MGMT, AFF1, NR3C2, MMP1, MMP7, MMP8, MNAT1, MNDA, MOV10, MRE11, MSR1, MSX1, MT-CO1, MT-CO2, MT-CYB, MTX1, MYBL2, MYD88,
NUCLEOLIN, NDN, NEDD8, NF1, NFATC3, NGFR, NNAT, NOS3, NPY, NOTCH4, YBX1, NT5E, ROR2, OAZ1, ODC1, OPRK1, P2RX5, P2RX7, P2RY1, PAEP, PAK1, REG3A, PRKN, PAWR, PAX6,
PFDN5, PGD, ABCB4, SERPINA4, PIK3R1, PIK3R2, PITX2, PKD2, PKNOX1, PLAU, PMAIP1, PRRX1, SEPTIN5, POMC, PON1, PON2, POU2F1, POU3F1, POU4F1, PPARA, PPBP, PPIB, PPP2R5C, PPP5C, PRF1,
PRKAA1, PRKAA2, PRKAB1, MAPK7, MAPK9, MAP2K5, PRL, PSEN1, PSMA7, PTGS1, PTN, PTPN1, PTPN13, PTPRA, PTX3, PVALB, PVR, NECTIN2, RAB27A, RAD52, RALA, RARS1, RARRES1, RASGRF1, RB1,
ARID4A, RBL1, RFC1, RHEBP1, RMRP, BRD2, RPL15, RPL22, RPN1, RPS6KA3, RPS6KB1, RPS19, RRAS, RXRA, S100A10, S100A11, SAI1, CLEC11A, SELL, SELP, SELPLG, SEMG1, SFRP5, SH3GL1, SHB,
SHMT1, PMEL, STIL, SIX1, SLC19A1, SLC22A4, SMARCA2, SMARCD2, SMPD1, SMPD2, SIGLEC1, SNCA, SOD1, SOD2, SOS1, SOX2, SOX10, SOX11, SP1, SP100, SPARC, SPN, SPTBN1, SRI, TRIM21,
SSRP1, SST, SSTR4, STAT6, STC1, SULT2A1, ABCC8, SUV39H1, TAC1, TACR1, MAP3K7, TALDO1, TCF7L2, TCN2, TRB, TRD, TEF, TMBIM6, TERF1, TERF2, TF, TFCP2, TFR2, TFRC, THOP1,
TK1, TLE1, TLR2, TLR3, TNFAIP3, TNR, TP53BP2, TPD52, TPM3, TRAF1, HSP90B2P, TSG101, TTN, TYK2, UBE2E2, UFD1, UGT1A, UMOD, UNG, UQCRFS1, USP1, VDAC1, VIM, VWF, WEE1,
WNT5A, WNT7A, XIST, XPC, XRCC4, ZFX, MZF1, TRIM25, ZNF224, ZYX, LEPQTL1, BRPF1, USP7, CP20, LAP, RNF217-AS1, HRX, ANC, HMGA2, MIA, TAM, GATD3, USP9X, FZD4, FZD9,
SMARCA5, PPM1D, PARG, GAS7, DGKZ, PIAS1, EIF3A, EIF3D, TNK1, TNFRSF18, TNFRSF11A, TNFRSF10D, TNFRSF10C, TNFRSF10A, GGH, KSR1, ASAP2, LDB1, PER2, IER3, SQSTM1, FUBP1, SLC5A6, F2RL3, CH25H,
SPAG9, DOK2, USP10, FCGR2C, INA, CBFA2T2, LPAR2, IL33R, DCLK1, PTTG1, NOG, MSC, UBE2L6, PDLIM7, RAB9A, LPXN, TJP2, GSTO1, ADAMTS1, LITAF, TBPL1, BAG3, BCAR1, APOBEC3B, NCOR2,
IKBKE, SOCS5, SETD1A, HDAC4, TOX, PCLAF, GAB2, SETDB1, FCHSD2, SLC23A2, HNRNPDL, SCO2, HDAC6, SMC4, ABCB6, RAD50, TRIM28, TNK2, MSLN, ZMPSTE24, STUB1, SMYD5, HMGB1P5, KLF2, ARIH2,
HAX1, HOXB13, ANP32B, SLCO1B1, SH2B2, TXNIP, PDPN, POSTN, IGF2BP3, IGF2BP2, KHDRBS1, KLF1, CXCR6, CTCF, CD226, TNFSF13B, USP39, NFAT5, NUDC, PLK4, STAG2, GIPC1, NES, MTHFD2, RUVBL2,
MRPS30, PAPOLA, EHMT2, SERINC3, MLLT11, RAB40B, COPS5, RIPK3, ADRM1, NUDT21, ABHD2, ESM1, AKAP13, PACSIN2, SNF8, PARK7, ECD, PHB2, PDAP1, TUSC2, IKZF3, HSPA4L, ANKRD26, CILK1, MLXIP,
SACM1L, DKK1, CEP152, SETX, SETD1B, MYCBP2, PHF8, KDM6B, FAM168A, MLC1, COBL, WWC1, FBXW11, SYNE1, SMCHD1, ARHGEF12, CBX7, TNFRSF13B, KAT6B, TNPO3, RBFOX2, LPAR3, CASP14, MKRN2, SSBP2,
NUP62, SMPX, SGK3, LAMP5, TFIP11, QPCT, L3MBTL1, CHD5, EPC2, TES, PHGDH, FBXO9, MYCBP, HSPB8, RNU1-1, DNAJC2, B3GAT1, SGSM3, POLM, TRDJ1, TRDD3, TRDC, TRBV16, TRBV7-9, FLVCR1,
RGCC, ZC3H7A, MYLIP, UHRF1, BLNK, TFPT, IL22, MBL3P, ASAP1, MLXIPL, KMT5B, EGFL7, DCTN4, TLR7, TNFRSF12A, DACT1, KLRF1, UBR5, TRPV2, CHMP5, HDAC7, MED15, GINS2, CMPK1, CD244,
MAP3K20, IL17D, MBD3, WNT4, ROBO4, DDIT4, DLL4, UGT1A1, PDP1, FBLIM1, TRPM7, SWT1, BCOR, TESC, MTPAP, RCBTB1, TRIM62, ASXL2, PI4K2B, LARP6, MEG3, TRPV6, SOX6, THUMPD1, NLRP2,
ATF7IP, ZFP64, CNDP2, SEPTIN11, CDC50A, ASH1L, PBK, WSB2, MYDGF, RNF20, KYAT3, TRPV5, METTL3, LTB4R2, GPR137, LXN, PMEPA1, SMYD2, KNL1, TIGAR, ZNF695, GOPC, ZMIZ1, VANGL2, CBX8,
PCDH10, STIM2, METTL14, TRIB3, PLEKHB1, IL21, SIGIRR, LGR6, BCORL1, PRDM14, MAGEF1, SLC39A8, NOD2, NSD1, SMYD3, RBM15, CDCP1, ACD, RTN4R, INTS3, PVRIG, FSD1, NOX5, CDC73, MUL1,
VTCN1, CCDC51, SUV39H2, LIN28A, EHMT1, UBA5, NANOG, ZC3H12A, ULBP2, ULBP1, TSGA10, MAGED4B, CAB39L, TCF7L1, SOX7, DYNLRB2, JAM3, CRISPLD2, FSD1L, MAGT1, USP42, KAT8, RHOXF2, NT5C1A, KDM2B,
CBX2, C19orf48P, ZNF382, ZFYVE19, NUDCD1, MIR22HG, ABCC11, EAF1, SLC22A16, WNT3A, SIGLEC10, GADD45GIP1, LRSAM1, ESAM, SLFN11, ZNF300, SLC46A1, DTX2, MIR155HG, CGAS, CMTM5, MRGPRF, ARAP1, MRGPRX3, MRGPRX4,
TWIST2, LRRK2, B4GALNT2, UHMK1, CD200R1, GPR151, GATA5, BRI3BP, APCDD1, LYPD4, PAQR3, PPM1K, MARVELD2, VPS13B, CBLL2, NKX2-3, ZNF296, CIMAP2, OXER1, DDX53, ARID2, CRTC2, APOBEC3A, UNC13D, MARCHF8,
GPRC6A, IL27, ZBTB38, NUTM1, SERINC5, NCR3, MRGPRX1, COPD, CSNK2A3, NEAT1, HECTD4, PGP, VSTM1, ABCB5, GOLGA6A, CXorf66, ARSH, PWAR4, GEN1, GJB7, MALAT1, SERP2, UOX, SPINK6, MIR107,
MIR10A, MIR122, MIR127, MIR128-2, MIR130A, MIR142, MIR144, MIR146A, MIR149, MIR17, MIR182, MIR193A, MIR203A, MIR222, MIR23A, MIR29A, MIR29C, MIR93, MIR98, NRARP, VN1R17P, ZFAS1, GPR166P, MIR345, RBMXL1,
MIR375, MIR378A, MIR511, MIR146B, MIR495, MIR486-1, LINC00273, SCFV, UCA1, ANXA8, MIR563, MIR600, MIR663A, ANXA8L1, MAGED4, SPANXB1, CCR2, CEMP1, BMI1P1, CD24, DIP, LINC01672, HOTAIRM1, MICA, TMX2-CTNND1,
DEL11P13, BCL2L2-PABPN1, ERVK-2, ERVK-12, ERVK-22, PARTICL, ERVK-11, GATD3B, LOC102724560, BGLT3, LUNAR1, MTCO2P12, LOC110806263, MIR223HG

UMLS: C1332977
